Organism: Mus musculus
Source: CellMarker 2.0
Tissue: Posterior lobule
Condition: normal

Marker genes (1):
- Gprin3 (GPRIN family member 3): experiment (PMID 34616064)

Cell type: Golgi cell, Posterior lobule
Cell Ontology: CL:0000119
Papers: A transcriptomic atlas of mouse cerebellar cortex comprehensively defines cell types. Nature 2021 (PMID 34616064)
